Organism: Homo sapiens
Source: miEAA, NPInter precursor

microRNAs (1):
- hsa-mir-24-1

microRNA set: NONHSAG021486
